Organism: Mus musculus
Source: Gene Ontology annotations
Aspect: biological process
Evidence codes: IMP mutant phenotype

Genes annotated directly (1):
- Ric8a (RIC8 guanine nucleotide exchange factor A): acts upstream of or within, IMP (occurs in embryo) PMID:21069829

GO term: cell-cell adhesion involved in gastrulation
The attachment of one cell to another cell affecting gastrulation.
Identifier: GO:0070586
Parent terms: is a cell-cell adhesion; part of gastrulation
